Organism: Homo sapiens
Source: Harmonizome dataset Allen Brain Atlas Adult Human Brain Tissue Gene Expression Profiles
Set type: tissue
Association: gene-tissue associations by differential expression of gene across tissues
Measurement: gene expression by microarray

High expression (1640):
LIMS3, UTS2, NF1, BLM, CALCB, PRPH, NCOA7, IZUMO2, RTCA, AVEN, ATR, ARFGEF1, ANKRD50, ZNF541, C2CD2, UBQLN1, ELP3, REXO2, HSPB1, HSPB6, HYAL3, DPH3, POMGNT2, CSE1L, VPS35,
TBC1D19, CABYR, TXNL1, SUSD2, AGPS, SNX10, B3GALT4, XK, GLRA1, GDF6, PRUNE2, PSMB4, RAB3D, ANXA2, CHODL, ASB6, EPB41L3, XPOT, KPNA4, KBTBD3, GYG1, ESYT1, GDPD3, SLC7A14, CORO2A,
JAK1, AMER1, TRIM36, MRPL55, AHNAK2, S100A10, ISOC1, PHLDA2, MSRB1, GATAD2A, ANXA2P1, KIAA1191, HSPA12A, SLC35A4, PSMB7, UCK2, PLPP1, TRPV2, PRSS38, PLS3, TMEM176B, CD151, CAPN2, PLCD4, HTATIP2,
CAPN1, AGTPBP1, CCDC92, FAM135B, PPP2R2B, ME1, ACTR1A, GNG12, TRIM16, DPH3P1, CPEB1, PAPPA, MTMR6, LY6K, IMPDH1, KMT5A, LCP2, WARS1, KPNA5, KIF21A, NDEL1, IDH3G, TTC1, LGALS1, FLII,
MAP2K5, YIPF1, POLR3G, PALM3, DYNC1H1, MINDY3, FNDC4, MKLN1, ZDHHC3, SLC38A2, STK38L, SSC4D, PTGES, OCIAD1, PCDH12, CRBN, MTHFD2, OLFM2, VPS11, CRACD, NPR3, BAG3, KCMF1, MAPRE3, DYNLT3,
ASAP3, PRDX6, CLCN5, RAB11FIP5, NEFH, ME2, MCAM, USP9X, PKP3, APTX, RAB39A, CARD19, GLRX3, ENTREP3, POGLUT1, FAF1, TUBA1B, EMB, CRYBB1, TIMM23, ZMPSTE24, LOC613038, SENP5, SYT11, MYO9A,
TMEFF2, NID1, LAPTM4B, ANKRD29, MPDU1, TMX4, PI4K2A, CYSTM1, PIM3, SYT3, SOD1, CTSZ, LCP1, PAFAH1B2, ACSL6, CCDC126, PLAT, SLC25A24, COPS3, CAB39, KCTD21, STUB1, CDC45, VAMP1, GPNMB,
KPNA1, MMEL1, MIR1915HG, TBX2, NRG1, CAST, TSPAN33, SLC20A2, NDUFAF3, VASP, PPP1R3D, PXDNL, CD59, TMEM176A, RETREG2, COPG1, TAPT1, RHOBTB2, RAB22A, EMC10, ANO5, ARMCX6, PSMD8, NEFL, ANO6,
SLC10A7, ITGA7, TSC22D2, SH3PXD2B, ACTC1, HTRA1, PRXL2B, AR, FLOT1, VPS26C, NRBF2, SRD5A1, SLC25A43, TRMT10A, WASHC4, CD276, TMEM143, FBXO2, PCMT1, ANKRD35, CCSER2, UBE2A, DENND1B, SLC10A4, RABAC1,
CENPU, KCNJ14, FOXL1, P2RY2, PTH1R, MAP7D2, ITGB1, SEC31A, DCPH1, MAP1B, LOC645166, POU2AF1, AKAP12, ROM1, STMN2, PCYOX1L, RNF26, SLC7A1, PFDN1, CPT1A, TNS1, MPO, LRP5L, DNAJC21, PSTPIP1,
COTL1, MND1, USP14, MROH5, SPR, APOOL, CTIF, DEXI, CAVIN3, EMC3, XTBD1, SKIC3, TUBB3, VDR, UBE3C, MRPL37, RET, SPOPL, LRPPRC, CAND2, AKAP6, METTL22, NPHS1, PDGFD, FKBP9,
TK2, MTIF3, CHIC1, ADPRHL1, DNTTIP2, MYH7B, ACLY, DLEU1, ZZEF1, SLC25A51, EPRS1, EXT2, MPZL1, CCDC127, C8orf34, AP3M1, NEBL, HMBOX1, FBXO42, QPRT, BLOC1S5, VDAC2, DNAJC22, GARS1, PCBP1,
MYH10, GPC1, CENPN, CPPED1, EML4, ACADVL, FUNDC1, TTBK2, ITSN2, PAQR8, NEFM, UBE2R2, EIF2AK4, ENOX2, HIF1AN, SHOX2, LRRC8C, MAPK6, SPIRE2, VAT1L, NUTF2, EBAG9, VAV2, LINC-PINT, CLDN1,
SPTAN1, C8orf82, LMO1, CNBP, ZDHHC15, FGF18, PICSAR, CALCA, VAPB, NBAS, UCN, LMAN1L, PEDS1, LINC00839, BLOC1S2, PFKP, DUSP3, TMEM255A, ZNHIT1, ALDH3A2, CABP7, TTK, SEMA3A, RHEB, CHI3L1,
GFRA1, KCNG1, STK32A, CLINT1, NPEPPS, MAPKAP1, GATD3, CAPRIN2, TP53, STBD1, SEC61A2, HSPB7, ATP8A2, CKS2, MSN, OPA1, DYNC1LI1, CYB5R3, TADA2B, RPAP1, PRKAA1, AQP6, EIF4E2, SNX16, SUDS3,
HEBP2, TMEM167B, APOL2, UBE2L3, PIMREG, VPS33A, AMACR, IL6ST, SPIDR, IGF2R, TNIP1, PSMD5, ATG2B, SCFD2, HMGB3P6, KLC1, SLC38A8, TBC1D5, LBH, HSPA4, TBC1D9B, LIAS, C15orf62, NAP1L1, ANXA7,
RIMKLA, SYVN1, ENDOD1, CKAP2, SLC27A6, TSPYL5, AKIRIN1, CHAT, CCDC160, MAP1LC3B, TSPAN31, SMAD9, GNPDA2, MRPS27, TUBA1C, SLC16A5, RASA1, PRKAR2A, SHC1, BLVRB, GHSR, HMGB3P1, STX12, PSMD12, TPPP3,
PRSS12, ANXA2P3, GLYATL2, RRAGC, HMGB3, OSBPL9, SCN4B, PTPN20, PARP1, DCTN4, RRM2B, ESYT2, LOC338620, ELAC2, TMEM184C, IFITM10, REEP5, TES, GLRX2, TM2D1, SERPINB8, KIF16B, STRADB, FNDC10, HSPA9,
TUBA4A, ATP11C, GBE1, CNOT11, VCPIP1, ADCY7, TMEM14B, DYNLL1, IHH, PPP2CA, SRPRA, SYAP1, CFL2, SAP30L, SDR16C5, SRP14P1, CLASP1, LOC440934, PSMD9, TCTA, TPD52L1, SMS, HPS3, STAU1, TMEM41B,
MEIS3P1, AKR1B1, LGALS8, UBAP1, CHRM2, ALDH1A3, SCPEP1, THEM6, DUSP23, S100A6, RTRAF, CHKA, GMCL2, CCNDBP1, PPIP5K2, GOLGA2, MT1X, DNAJC13, TAGLN2, GTPBP10, MCC, TPD52L2, SENP8, GAPVD1, DET1,
TIGAR, TBC1D4, ECT2, HDLBP, TBXA2R, CYB5R1, TDRD1, MIGA1, C1S, CSNK1D, USP5, NYAP2, GPR180, GGPS1, CCNB1, SHBG, UBE2H, TSPAN8, SPRING1, MBNL2, FLOT2, TAB3, TMEM132E, HTR7P1, VIPR2,
IER3IP1, TUBA4B, PAQR9, OTOF, ATF6, SDHAF2, SACK1D, NIPSNAP3A, PITRM1, TUBB7P, ANO4, GSTA3, CC2D1B, ASAP2, ARL8A, KIF2A, YWHAG, EIF5, RNF128, PSMD1, FTHL17, SLC1A7, HRCT1, ANKRD52, HLCS,
TDRD7, DDX52, OGDHL, TNPO1, CPSF3, CKMT2, GMCL1, VMP1, FKBP9P1, PRKAG2, PDCD6IP, PPP1R36, CACYBP, MYADML2, ZDHHC6, SH3BGRL3, CCDC152, DNAI3, ADIPOR1, ICOSLG, LTBR, GSTT1, CHAC1, SLC35F2, EIF1B,
TWIST1, AVL9, HMGB3P22, ENTPD3, LIFR, LNPK, ASPH, MARCHF2, PLA2G3, SPP1, TPM1, AP1G1, JMJD1C-AS1, REEP1, TYRP1, TRIM58, TYR, C10orf90, CROT, RERG, E2F1, PSMD13, STK39, CD99, ALDH1B1,
TRAPPC2B, OAZ3, MYL12B, SACS, SULT2B1, FAIM2, DNAJB4, TTC39A, PIM1, ZSCAN5A, SARDH, SLC67A1, MAP2K4, C6orf136, FARSB, UCHL1, EIF5A2, RAB5A, ABCE1, SLC13A5, ADRA1A, BRMS1, ARHGAP36, LOC391722, TMEM229A,
NAP1L4, PGM3, ERICH2, CHEK1, DCUN1D5, PLAU, EEA1, CARD9, ZSCAN31, GPX8, ELOVL4, FITM2, SLC25A12, LINC01590, DEGS1, GGTLC1, GFM2, PIF1, MPPE1, PF4, DHRS7, BRF2, MC5R, PRKACA, CFAP46,
SLC9A9, GEMIN8P4, PLA2G5, TTC39B, KCNK15, LPIN1, CAMK2G, MX1, MEAK7, WBP2, LAPTM4A, SGO2, PSMD3, ALDH2, SPATS2, SPRR1B, ASB13, UBFD1, LOC100130100, MAP7D1, CD27, UHMK1, ATP13A2, RALA, PSME4,
PTCD2, NTAN1, SLC43A2, EPDR1, ABHD10, SLC3A2, DIPK1A, EIF1AD, DDX3X, RANBP6, OSBPL6, ABHD2, HEATR5B, LANCL3, KLHL12, ISL1, GGT8P, GCLM, ERCC6, PHKG2, C1orf94, TIPIN, STAT3, SLIT3, PARN,
EPB41L4A, CLIC1, MFSD11, KCNJ16, ACOT13, VPS36, OR14C36, MYO1A, PLEC, GOLGA8CP, TXNRD1, LOC645181, FCRLB, CMBL, SV2C, MYL12A, SYNDIG1, PSMB1, IRAK2, LDHA, F2RL2, SLC12A6, FRZB, SLC25A33, PCYT1B,
SLC20A1, FXYD7, TBC1D15, PPP1R1C, EEF1E1, HSPB8, RBM11, TNFSF4, BEND6, PRKAB2, HDHD2, TMEM245, YKT6, RAB39B, RALBP1, JPT1, RNF217, FECH, OSBP, MAD1L1, SSBP2, ADAM21, GSTA2, UBE2D1, VMA22,
NUDT7, SYT15, ALG14, UFD1, NDUFS1, ADAM23, ALG3, SPCS3, FGF1, MAP1LC3BP1, KCNJ5-AS1, FBXL4, PLCE1, GAS6, TNKS, MAPKAPK2, TADA3, TMEM120A, MT1L, ORC3, RNF19A, TMEM183A, TSG101, NIT2, SAMD11,
EPB41L1, COPB2, ACOX2, GSTA5, SEC23A, CD63, OTOS, CYTOR, DLD, PGP, RBX1, CCDC184, RNF175, LGR6, PDLIM7, TUBB2B, KCNN4, MMP25, SPOCD1, DYRK3, CD8A, STARD3NL, UBE2G1, TRAPPC13, RABEP2,
RFPL1, RSRC1, DLAT, PAFAH1B1, CATSPERT, BNIP1, EXOC1, IDH3B, CES5A, CAMSAP2, SPHK2, PSMD14, SLC25A32, FAM219B, TFDP2, LOC100130331, HMX1, PDIA4, PRSS23, GEM, SGPP2, EYA2, NKAPL, SPA17, HPN,
GZF1, MAPRE2, HSPD1, CAMTA1, FTH1P14, PRCP, ATG12, NUPR1, TUBB, RAB11A, MTCH2, FAM114A1, PYCR2, EHBP1, UBE4B, FOCAD, WFS1, GLB1, SNX14, SIAE, SLC9B2, EHMT1, OSTF1, NUDT19, TUBB4B,
ARMCX3, CCDC6, MAST2, TLN1, OR2T33, AHCYL2, TAS1R1, SLIT2, CCDC28A, ANO10, CD55, SHH, PSMA4, RNF157, GTF2B, NLRX1, EML1, CHIA, PSMD11, FLJ32790, SLC25A20, CTSD, PRKCQ, TOMM34, CALCRL,
GHITM, LATS2, DTD2, FCMR, PBLD, UGT1A9, MAP9, GUCY1A2, PIRT, OR2A9P, BCL2L13, ISCA1, LUM, ATL1, OR2A20P, MPI, MFSD6, LANCL1, ROR2, PSMC2, BCAT1, EFTUD2, MAPK3, COPS2, MT2A,
TALDO1, NLN, CHCHD2, GLYATL1, LINC02875, GLO1, CMYA5, UTRN, SWSAP1, RTN4, MKS1, ELAPOR2, ADAMTSL2, ATIC, SLC25A25, CCNA1, CEP20, CIAPIN1, TUBA3D, COG5, BRAP, KLHDC7B, LRRC8A, CLTRN, FIG4,
SCAMP3, LARP6, CHCHD3, SNX2, RAB6D, LIMS1, UBXN2A, RPN1, THUMPD3, SYNM, BMP3, PYGM, CD164, AURKA, AP1AR, C10orf88, MTND4P12, DYSF, ANGEL1, ELOVL5, PDK3, GRSF1, ANXA6, ANXA5, SLC47A1,
MRPL22, PPTC7, LAYN, TRIAP1, AGPAT5, NINJ1, MAP6, PSMC1, CDH6, SLC2A4, TESMIN, SLC7A8, CRABP1, TRNP1, SLC9A7, LRRC49, FAM50A, PDZD8, OSTM1, PCYT2, TSACC, ASB5, OTC, TMEM60, CLGN,
TUSC2, TCAF2, P2RX6, VWA8, ATP2A1, PTGES3, BORCS6, EIF3CL, PSD2, AQP11, COQ2, AP5M1, LOC100288560, RBAKDN, ZNF18, ISCA2, PRIMA1, IPO4, ECPAS, FSD1L, ARV1, CRTAC1, ECEL1, TUBGCP5, MRPL9,
AHR, MTERF3, BORCS5, MAGEB2, MYBPC3, BOLA3, WDR41, HARS1, NDUFV2, DHX36, PFKFB4, SNHG14, MANEAL, ATL3, EXOC6B, HAPSTR1, PEDS1-UBE2V1, MSANTD3, KIF3A, ZNF295-AS1, CNST, NIPA1, AP3S2, MRPL34, EHD4,
KLF7, UBE2D3, GTF3A, GABRG2, TSLIG3A, APLP2, ZWILCH, ACTR3, CMPK1, F8, SEC22B, ENDOU, MECR, FIGNL1, DYNC1I1, ARF4, CDC27, PLEKHM3, ATP1B2, PEMT, CCP110, ABTB3, GMDS, SNX12, CEP126,
TBCB, PRKCQ-AS1, SKP1, GEN1, SERPINB9, CDC37L1, NRP1, GNRHR, FGL1, RGS9BP, ZW10, DOCK11, AKR1B10, FAM8A1, UBR2, YTHDF3, STIM2, KCTD9P6, INSIG1, HOXB2, SLC35A2, LOC729164, OSER1, AHCY, CIAO1,
MAP3K1, SENP2, RGS2, ACTRT3, TNFRSF1A, SLC7A6, PKM, RRP12, LPP, TMED5, GGH, LIG1, SMARCAL1, SLFN11, OR2T12, JHY, HSP90AA1, LDHC, GAB3, PHYH, CDC50A, NABP1, ACTR10, RHOQ, ALCAM,
CRKL, CA5B, TRMT112, LOH12CR2, SH2D4A, C17orf67, LGI3, ADCY9, DSEL, AHSA1, SGMS2, TEN1, TRAPPC3L, ALKBH6, IMMT, PMP22, ATG4A, TRAM1, TEKT4P2, SLC25A1, CDK2AP1, MRAP2, CNNM2, SEMA3D, OR6K2,
LARP1, ATP6V1E1, RTN3, EIF5A, PYROXD1, SRD5A3, DISP1, OSBPL8, CRMA, NPHP4, SCRN3, HAUS2, SULT4A1, ACTB, APLN, RHOD, CFAP119, RUNX2, DOK1, VKORC1, SLC16A3, RARRES1, TXNDC9, CALM2, ARHGEF17,
SPSB1, CLTC, CHP1, RPS26, MTDH, SCGB1D1, GSTA1, NHSL1, GNL3, HMOX2, RAB6A, UQCR11, DHCR7, ABRAXAS1, GCAT, PCTP, STK40, FBLIM1, ARHGAP17, POPDC3, TCIRG1, ZAR1, CIB2, DLX3, GFM1,
CDH12, KCNA1, CDKN3, SRPRB, DKFZP434A062, RAB14, CHCHD10, RAMP3, CIDECP1, WDR83OS, LINC00652, SEC22C, CLPB, LACTB2, ATF5, MFAP4, SMAD5-AS1, VPS39, IFT70A, USP35, COMP, GAPDH, SPINK8, FRMPD1, TMTC1,
EIF3C, RETSAT, PSTK, METTL1, ARL6IP5, KCTD7, TEX2, SPAG1, ACAN, CPT2, LOC732272, C1orf53, LOC391334, CCNK, CAP1, IARS2, ORAI2, TMEM191A, RPS27L, ATP6V1G1, ACADM, ECE1, CHEK2, AP4E1, GOT2,
WNT6, BTN3A1, FKBP5, PARPBP, HSP90AB1, LDHB, GDAP2, OR51A7, PEX7, SCRG1, HTR7, FLJ23867, DMXL2, AAGAB, OPTN, GORASP2, PRPF4, COX6B1, OR6C2, SNAP91, METAP1D, EIF6, PARVB, MATN2, PSMB2,
FXR1, MPHOSPH10, SLC35A5, VCP, H1-1, CD24, EXOC2, LYNX1, ADM, B4GALT6, SLC25A46, RPS6KC1, LRRC52, MAOA, TMEM50B, DMBT1, SPRR1A, USP8, SLFNL1, TAFA5, CSDE1, PDIA3P1, TMPPE, TMC5, LEPROTL1,
MTMR4, TDH, AKR1C4, SLC6A15, OASL, MVK, MTX3, MEST, SHQ1, LAG3, HLA-DOB, ANKS1A, THEM4, TUBG1, AP5Z1, FAM187B, ZBTB7B, RAD18, LOC389831, OOEP, SLC7A10, GTF2E1, RCC2, ITIH1, BLTP3A,
KATNAL1, HEATR5A, PDE6D, BORCS8, STX4, TMEM35A, POMP, SLC2A6, HUWE1, PIK3CB, BMP2K, IQCH, CEP170, EIF4G2, NCEH1, TCEA3, NAA25, TPGS2, TTL, SEL1L2, GPR174, LOC100507530, DGKK, ANKRD9, ATP5F1D,
NWD1, CLCN3, MAFIP, COMTD1, TMEM101, LITATS1, DOLK, STN1, SEC14L5, ZBED1, HCAR1, CEP170P1, FHOD3, RAMP1, CDC42BPA, MRPS9, POC5, IFI27L1, ABITRAM, CENPE, SNX27, C12orf60, PEX5L, NACC2, CYP4F11,
NOL3, RACGAP1, CSNK1A1P1, PPIC, IPO11, THNSL1, ARCN1, INTS14, ANK2, ATXN2, GAN, PABPC4L, MRPL38, MRPL52, DNAJC8, EIF4E3, RND3, PTGER4P2-CDK2AP2P2, PIK3CA, CD2AP, CA5BP1, SOX7, MT1G, DNAJC16, SH3D19,
HADHA, IFNAR1, CCDC87, NDUFA7, TMEM191C, RAP1GDS1, GPAT3, WNT11, GNA13, PCBP3, TPRG1L, TMSB4X, PKD1L2, DNAJA3, RPP25L, SLC29A4, LGALS2, MLEC, TTPA, GLG1, SF3B5, CCN5, ALKBH5, SLC16A6P1, ADAM19,
PPA2, UBXN8, SDHCP2, AKR1C1, CD93, MRPL45P2, SERAC1, RNF144B, SLC6A11, ABCG5, UTP20, RUNDC3B, GART, IRX4, ATP5PO, ZNRD2, RAB8B, CCDC169, SKIL, TIE1, YPEL5, ADH4, DMRT1, MAST1, RIOX2,
LZIC, RHOQP3, PSEN2, PDIA3, IL31, CAPZB, MFAP3L, PAQR5, SUGT1, TRIP10, KBTBD2, SLC16A6, PTRHD1, CIMIP2A, LOC494141, ATP7A, STAM, URM1, CERT1, ACTG1, APLF, DST, WDR77, TAX1BP1, SYTL3,
MRPL47, TIRAP, ACE, ZEB1, NAPG, ANGPT2, EYA1, ACR, EDF1, LYLDT1, LARP4, THAP8, TUBBP6, SERPINA1, EIF2AK3, KPNA3, RGS3, CNIH4, ZNF366, SPECC1L, AKR7L, EPS8L1, HSPA5, CLIC4, SYNJ2BP,
SEMA6A, GPC5, TNFRSF21, DFFA, FRMPD3, DNAJC6, SDHD, HHIPL1, CHAC2, KRTAP20-3, ODR4, CRYZ, UBE2O, KNDC1, TGFBR1, ADSS2, FBXO43, LYSMD2, PADI6, NLRP2, ARL8B, RAB3GAP2, KCNJ10, ST8SIA1, ITPRID1,
RBM3, PRDM4, SWAP70, CKAP4, RPS6KB1, CAMKMT, HCP5, STAG3L4, TMSB4XP8, SLC22A1, RNF7, MTLN, MRPL13, FAM86C1P, COPA, CDH20, DHRS7B, LOC148709, NDST4, MRPS10, CHRNA7, DNAJB6, MXRA7, ACBD3, ZNF517,
SYT2, TOM1L2, ASNS, TMEM267, CPS1, TXLNA, KCND1, VPS26A, OXSM, CDA, USP32, FBXO7, ANXA4, NMRAL1, TRAPPC4, STRA13, RARS2, INSYN2A, ABCF3, CDNF, TINCR, FAM110A, CRIPTO3, WDR45, WWP1,
PROM1, SSR3, CRYBA2, LSS, PATE2, ADPGK, HACD3, UBE2NL, GPN1, BBIP1, DBN1, RWDD2B, ARL4C, AFG3L2, MARK1, NOTCH4, ZFAND3, HPS5, DNAJC18, LRP12, SGCZ, PHACTR2, VPS4B, BLTP3B, WNT7B,
TOX4, NET1, TRPM4, ATAD2, AKT1S1, TDRP, ALPK1, CPNE6, OR8B8, ANKRD22, PFDN4, SLFN5, PSMG2, WARS2, SUMF1, C5orf15, PLAAT5, FAM120B, CBX2, EMC2, NOCT, NTAQ1, PLAA, CASS4, SNCG,
EIF3I, SLC9A2, HSPE1, RAB11B, ACSBG1, LAMTOR1, CTTN, HIGD2B, SHC2, STT3A, PMAIP1, TMEM182, ENTPD4, ATP2C1, SOAT2, CLTCL1, RNF14, SMIM29, MBNL1, B3GNT2, PYGB, PPA1, IL21R, CNIH1, PCCB,
MIR1-1HG, PPM1E, WASHC2C, IFI44, SLC39A11, EIF3B, TLX2, LONP1, CEP104, MRO, KCTD9, INSYN2B, POLR3B, ARMH3, MGST3

Gene list: facial motor nucleus, left
